Organism: Homo sapiens
Source: Enrichr library BioPlex 2017
Set type: proteins that physically interact with the named protein or belong to its complex
Resource: http://bioplex.hms.harvard.edu/

Genes (16):
EIF3E, EIF3C, EIF3D, EIF3M, EIF3H, ZNF746, PRRC2B, GNB2, EIF3CL, EIF3A, EIF3F, EIF3I, EIF3K, PSMD12, EIF3B, EIF3G

Gene set: EIF3L
